# Decreased cervical spine flexion due to contractures of posterior cervical muscles

Organism: Homo sapiens
Source: Human Phenotype Ontology gene annotations

Genes with this phenotype in their diseases (7):
- TMEM43 (transmembrane protein 43): Autosomal dominant Emery-Dreifuss muscular dystrophy (ORPHA:98853, frequent)
- SYNE2 (spectrin repeat containing nuclear envelope protein 2): Autosomal dominant Emery-Dreifuss muscular dystrophy (ORPHA:98853, frequent)
- FHL1 (four and a half LIM domains 1): X-linked Emery-Dreifuss muscular dystrophy (ORPHA:98863, frequent)
- PLEC (plectin): Plectin-related limb-girdle muscular dystrophy R17 (ORPHA:254361, very rare)
- SYNE1 (spectrin repeat containing nuclear envelope protein 1): Autosomal dominant Emery-Dreifuss muscular dystrophy (ORPHA:98853, frequent)
- EMD (emerin): Emery-Dreifuss muscular dystrophy 1, X-linked (OMIM:310300); X-linked Emery-Dreifuss muscular dystrophy (ORPHA:98863, frequent)
- LMNA (lamin A/C): Emery-Dreifuss muscular dystrophy 2, autosomal dominant (OMIM:181350); Autosomal recessive Emery-Dreifuss muscular dystrophy (ORPHA:98855, frequent); Autosomal dominant Emery-Dreifuss muscular dystrophy (ORPHA:98853, frequent)

Identifier: HP:0004631
Synonyms: Contracture of post-cervical muscles
Parent terms: is a Flexion contracture
